somite 9
Danio rerio, FishEnrichr library Phenotype GeneRIF Predicted zscore

Set type: genes predicted for the term from their co-expression with genes already linked to it

Genes (106):
tmod4, kremen1, ihhb, rpl36, actn3a, yap1, sst6.1, rapsn, sparc, atp1a2a, ascl1b, ptch2, col4a5, zbtb16a, smad1, tmc2a, isl2a, flncb, pou3f2b, gpib, mespbb, s100s, col4a6, gja2, nkx6-1,
tnnt3a, gatm, shhb, mgp, col9a1b, epha4a, fras1, entpd5a, lfng, mylpfa, igf2bp1, gli2b, fgf10a, mef2ca, pitx3, neurog1, cdh2, slit3, ngs, atoh1a, arxa, zeb1b, ntn1b, jam3b, dld,
ppp2r3a, evx2, dtnba, myo18aa, smyd1b, myhz2, vdac2, msrb3, smyhc1, pax2a, nr2f2, hoxd4a, znf503, chrnd, s1pr1, mybpc2b, pcsk5a, cxcl12b, meis3, tnni2a.4, ajuba, shox, slc17a8, unc45b, tnnt2c,
rasl11b, fbn3, meis1b, fgfr2, stac3, ewsr1a, egf, six1b, fgfr3, col18a1a, otol1a, cav3, dla, mdka, tfap2a, cdon, notch3, sox9a, frem3, gli2a, boc, otpb, ascl1a, plod1a, col2a1a,
col11a2, nr2e1, prdm12b, dbx1b, naca, otpa
